Amnion
Homo sapiens, Enrichr library Jensen TISSUES

Set type: genes or proteins expressed in a tissue or cell type
Resource: http://tissues.jensenlab.org/

Genes (24):
RHOBTB2, AQP3, ARHGAP1, GOLGA4, RASA1, AFP, VAV1, ITGB1, AQP9, SOX2, ARHGAP35, IFNA1, IFNB1, OXTR, ABL1, EVPL, PTGS1, THY1, PTGS2, NANOG, ARHGAP5, NBN, MRE11, IFNA2
